BL6346 (ATF2)
Homo sapiens, Harmonizome dataset NURSA Protein Complexes

Set type: protein complex
Association: protein-protein complex associations by identification of protein in complex recovered using IP-MS
Measurement: protein complex by immuno-precipitation followed by mass spectrometry

Genes (114):
- TOP2B (DNA topoisomerase II beta)
- EXOSC10 (exosome component 10)
- EXOSC6 (exosome component 6)
- RPL17 (ribosomal protein L17)
- PKP1 (plakophilin 1)
- THSD1 (thrombospondin type 1 domain containing 1)
- RPS4Y1 (ribosomal protein S4 Y-linked 1)
- EEF1A1 (eukaryotic translation elongation factor 1 alpha 1)
- DDX39A (DExD-box helicase 39A)
- HSP90AA1 (heat shock protein 90 alpha family class A member 1)
- TBL3 (transducin beta like 3)
- MARS1 (methionyl-tRNA synthetase 1)
- TUBB2A (tubulin beta 2A class IIa)
- DSG1 (desmoglein 1)
- PRPF19 (pre-mRNA processing factor 19)
- GOLM2 (golgi membrane protein 2)
- LGALS7B (galectin 7B)
- HSPA5 (heat shock protein family A (Hsp70) member 5)
- PGAM5 (PGAM family member 5, mitochondrial serine/threonine protein phosphatase)
- HNRNPR (heterogeneous nuclear ribonucleoprotein R)
- NOP2 (NOP2 nucleolar protein)
- CEP290 (centrosomal protein 290)
- ATF7 (activating transcription factor 7)
- POLR1C (RNA polymerase I and III subunit C)
- KARS1 (lysyl-tRNA synthetase 1)
- DDX41 (DEAD-box helicase 41)
- RPS3A (ribosomal protein S3A)
- HSPA9 (heat shock protein family A (Hsp70) member 9)
- TARDBP (TAR DNA binding protein)
- PDE9A (phosphodiesterase 9A)
- MTREX (Mtr4 exosome RNA helicase)
- RUVBL2 (RuvB like AAA ATPase 2)
- ATF2 (activating transcription factor 2)
- PCBP3 (poly(rC) binding protein 3)
- RAB11FIP1 (RAB11 family interacting protein 1)
- YWHAE (tyrosine 3-monooxygenase/tryptophan 5-monooxygenase activation protein epsilon)
- IARS1 (isoleucyl-tRNA synthetase 1)
- DRD3 (dopamine receptor D3)
- HSPA2 (heat shock protein family A (Hsp70) member 2)
- SF3B3 (splicing factor 3b subunit 3)
- HSPA1L (heat shock protein family A (Hsp70) member 1 like)
- HSPA1B (heat shock protein family A (Hsp70) member 1B)
- POLR2E (RNA polymerase II, I and III subunit E)
- DDX5 (DEAD-box helicase 5)
- C4B (complement C4B (Chido/Rodgers blood group))
- RPS8 (ribosomal protein S8)
- EIF4A2 (eukaryotic translation initiation factor 4A2)
- PCMT1 (protein-L-isoaspartate (D-aspartate) O-methyltransferase)
- TUBB4B (tubulin beta 4B class IVb)
- EEF1A2 (eukaryotic translation elongation factor 1 alpha 2)
- TUBB6 (tubulin beta 6 class V)
- MYH9 (myosin heavy chain 9)
- POLR1A (RNA polymerase I subunit A)
- RPL10 (ribosomal protein L10)
- HSP90AB1 (heat shock protein 90 alpha family class B member 1)
- SHE (Src homology 2 domain containing E)
- EXOSC4 (exosome component 4)
- KNSTRN (kinetochore localized astrin (SPAG5) binding protein)
- HSPA6 (heat shock protein family A (Hsp70) member 6)
- CDC5L (cell division cycle 5 like)
- RARS1 (arginyl-tRNA synthetase 1)
- RBM25 (RNA binding motif protein 25)
- SFPQ (splicing factor proline and glutamine rich)
- PKD1 (polycystin 1, transient receptor potential channel interacting)
- TUBB (tubulin beta class I)
- RBBP7 (RB binding protein 7, chromatin remodeling factor)
- PTBP1 (polypyrimidine tract binding protein 1)
- RPS3 (ribosomal protein S3)
- HRNR (hornerin)
- PCBP1 (poly(rC) binding protein 1)
- NOLC1 (nucleolar and coiled-body phosphoprotein 1)
- DSP (desmoplakin)
- TOP1 (DNA topoisomerase I)
- DNAH5 (dynein axonemal heavy chain 5)
- POLR1E (RNA polymerase I subunit E)
- DDX21 (DExD-box helicase 21)
- PRKAR2A (protein kinase cAMP-dependent type II regulatory subunit alpha)
- RUVBL1 (RuvB like AAA ATPase 1)
- XRCC5 (X-ray repair cross complementing 5)
- RPL8 (ribosomal protein L8)
- HNRNPU (heterogeneous nuclear ribonucleoprotein U)
- HSPA8 (heat shock protein family A (Hsp70) member 8)
- RPL10A (ribosomal protein L10a)
- NUCLEOLIN (nucleolin multifunctional protein)
- XRCC6 (X-ray repair cross complementing 6)
- DCD (dermcidin)
- HNRNPM (heterogeneous nuclear ribonucleoprotein M)
- TOP2A (DNA topoisomerase II alpha)
- EXOSC1 (exosome component 1)
- TMEM151B (transmembrane protein 151B)
- MATR3 (matrin 3)
- EIF2S1 (eukaryotic translation initiation factor 2 subunit alpha)
- HSPD1 (heat shock protein family D (Hsp60) member 1)
- LRCH2 (leucine rich repeats and calponin homology domain containing 2)
- TUBA3E (tubulin alpha 3e)
- DHX9 (DExH-box helicase 9)
- EPRS1 (glutamyl-prolyl-tRNA synthetase 1)
- ARL6IP6 (ARF like GTPase 6 interacting protein 6)
- RFC3 (replication factor C subunit 3)
- NAT10 (N-acetyltransferase 10)
- CLTC (clathrin heavy chain)
- PDE10A (phosphodiesterase 10A)
- TFG (trafficking from ER to golgi regulator)
- JUNB (JunB proto-oncogene, AP-1 transcription factor subunit)
- SLC46A3 (solute carrier family 46 member 3)
- ACTG2 (actin gamma 2, smooth muscle)
- RFC2 (replication factor C subunit 2)
- JUP (junction plakoglobin)
- LMNA (lamin A/C)
- POLR1G (RNA polymerase I subunit G)
- CDK9 (cyclin dependent kinase 9)
- ACTG1 (actin gamma 1)
- MAD1L1 (mitotic arrest deficient 1 like 1)
- RANGAP1 (Ran GTPase activating protein 1)
